goiter, multinodular 1, with or without Sertoli-Leydig cell tumors
Homo sapiens, GenCC gene-disease validity submissions

Identifier: MONDO:0007681

Genes (1):
- KEAP1 (kelch like ECH associated protein 1): supportive (autosomal dominant, Orphanet) PMID:23724128
